Gene list: Hyperaldosteronism
Species: Homo sapiens
Database: Enrichr library DisGeNET
Set type: genes associated with a disease
Resource: https://www.disgenet.org

Genes (56):
INSR, AR, NR3C1, CLCNKB, POMC, CYP11B1, ADD1, CETP, SLC12A1, SERPINA1, CLCNKA, BSND, NR3C2, SFRP2, SCNN1B, GRK5, GRK2, EDN1, G6PD, SLC26A3, CACNA1D, CYP17A1, AGT, KCNJ1, BDKRB2,
ABCD1, DRD2, ATP1A1, KCNE1, CLCN2, REN, SCNN1A, GNA12, ADRB2, KCNJ5, SLC5A1, APC, MEN1, PMS2, PRSS8, S100A6, AGTR1, CYP11A1, ARMC5, RBAK, HSD11B2, TP53, CRH, CYP11B2, CYBB,
KCNJ10, SCNN1G, KCNK3, ATP2B3, RNU1-4, KCNK9
